microRNA set: Ilkap
Species: Mus musculus
Database: miEAA, miRTarBase mature

microRNAs (2):
mmu-miR-1958, mmu-miR-703
